MIR166
Arabidopsis thaliana, miEAA, miRBase Family precursor

microRNAs (9):
ath-MIR165a ath-MIR165b ath-MIR166a ath-MIR166b ath-MIR166c ath-MIR166d ath-MIR166e ath-MIR166f ath-MIR166g
